neurodevelopmental disorder with motor and language delay, ocular defects, and brain abnormalities
Homo sapiens, GenCC gene-disease validity submissions

Identifier: MONDO:0957386

Genes (1):
- INTS11 (integrator complex subunit 11): moderate (autosomal recessive, G2P) PMID:37054711 PMID:37980560; strong (autosomal recessive, PanelApp Australia) PMID:37054711
